Organism: Canis lupus familiaris
Source: Gene Ontology annotations
Aspect: molecular function
Evidence codes: IBA biological aspect of ancestor; IEA electronic annotation

Genes annotated directly (2):
- CYB561D2 (cytochrome b561 family member D2): enables, IBA; IEA
- CYBRD1 (cytochrome b reductase 1): enables, IEA

GO term: transmembrane monodehydroascorbate reductase activity
Oxidation of monodehydroascorbate outside of a membrane coupled to the reduction of L-ascorbate to monodehydro-L-ascorbate radical on the inner side of a membrane. Electrons get transferred across the membrane during the reaction.
Identifier: GO:0140575
Parent terms: is a oxidoreductase activity
